# Enalapril

Organism: Homo sapiens
Source: Harmonizome dataset DrugBank Drug Targets
Set type: drug
Association: protein-drug associations by manual literature curation
Measurement: association by literature curation

A dicarboxylic acid monoester that is ethyl 4-phenylbutanoate in which a hydrogen alpha to the carboxy group is substituted by the amino group of L-alanyl-L-proline (S-configuration). (Chemical Entities of Biological Interest Ontology, CHEBI_4784)

Genes (7):
- ABCB1 (ATP binding cassette subfamily B member 1)
- ACE (angiotensin I converting enzyme)
- SLC15A1 (solute carrier family 15 member 1)
- SLC22A6 (solute carrier family 22 member 6)
- SLC22A7 (solute carrier family 22 member 7)
- SLC22A8 (solute carrier family 22 member 8)
- SLCO1A2 (solute carrier organic anion transporter family member 1A2)

Link: http://www.drugbank.ca/drugs/DB00584
